# G protein-coupled receptor heterodimeric complex (GO:0038039)

Organism: Homo sapiens
Source: miEAA, GO Annotations indirect mature

microRNAs (53):
hsa-miR-449a hsa-miR-3187-3p hsa-miR-4755-3p hsa-miR-144-5p hsa-miR-26b-5p hsa-miR-4435 hsa-miR-4701-5p hsa-miR-96-5p hsa-miR-203a-3p hsa-miR-1271-5p hsa-miR-17-5p hsa-miR-106b-5p hsa-miR-507 hsa-miR-483-5p hsa-miR-1303 hsa-miR-7847-3p hsa-miR-193b-5p hsa-miR-34c-5p hsa-miR-34a-5p hsa-miR-4795-5p hsa-miR-93-5p hsa-miR-548au-3p hsa-miR-197-3p hsa-miR-3915 hsa-miR-4781-3p
hsa-miR-599 hsa-miR-588 hsa-miR-4443 hsa-miR-450b-5p hsa-miR-3680-3p hsa-miR-650 hsa-miR-124-3p hsa-miR-5008-5p hsa-miR-557 hsa-miR-548s hsa-miR-378a-5p hsa-miR-6832-5p hsa-miR-449b-5p hsa-miR-4635 hsa-miR-20b-5p hsa-miR-3663-5p hsa-miR-4716-5p hsa-miR-182-5p hsa-miR-4747-3p hsa-miR-335-5p hsa-miR-3928-3p hsa-miR-20a-5p hsa-miR-3612 hsa-miR-411-5p hsa-miR-129-5p
hsa-miR-519d-3p hsa-miR-6131 hsa-miR-7150
